Organism: Schizosaccharomyces pombe
Source: Gene Ontology annotations
Aspect: biological process
Evidence codes: IEA electronic annotation; IMP mutant phenotype

Genes annotated directly (1):
- tnr3: involved in, IMP PMID:7499352; IEA

Further genes annotated to more specific terms (7):
pho4, thi20, SPOM_SPCC18B5.05C, nmt1, thi201, thi2, thi4

GO term: thiamine metabolic process
The chemical reactions and pathways involving thiamine (vitamin B1), a water soluble vitamin present in fresh vegetables and meats, especially liver.
Identifier: GO:0006772
Synonyms: thiamin metabolic process; thiamin metabolism; thiamine metabolism; vitamin B1 metabolic process; vitamin B1 metabolism
Parent terms: is a primary alcohol metabolic process; is a thiamine-containing compound metabolic process
Child terms with annotated genes: thiamine biosynthetic process (8)
